# 2-HYDROXYPHENAZINE 5,10-DIOXIDE

Organism: Homo sapiens
Source: DGIdb

Targets (8):
- EHMT2 (euchromatic histone lysine methyltransferase 2): DTC
- POLH (DNA polymerase eta): DTC
- POLB (DNA polymerase beta): DTC
- BAZ2B (bromodomain adjacent to zinc finger domain 2B): DTC
- APEX1 (apurinic/apyrimidinic endodeoxyribonuclease 1): DTC
- CASP6 (caspase 6): DTC
- CBX1 (chromobox 1): DTC
- KDM4A (lysine demethylase 4A): DTC
